# Absent foveal reflex

Organism: Homo sapiens
Source: Human Phenotype Ontology gene annotations

Absent reflectivity of the fovea, which normally is a bright pinpoint of light that is observed to move sideways or up and down in response to movement of the opthalmoscope.

Genes with this phenotype in their diseases (22):
- PDE6G (phosphodiesterase 6G): retinitis pigmentosa 57 (OMIM:613582)
- RPGR (retinitis pigmentosa GTPase regulator): Achromatopsia (ORPHA:49382, frequent)
- PRPH2 (peripherin 2): Retinitis punctata albescens (ORPHA:52427, very frequent); patterned macular dystrophy 1 (OMIM:169150, 1/6)
- RBP4 (retinol binding protein 4): progressive retinal dystrophy due to retinol transport defect (OMIM:615147, 2/2)
- PDE6H (phosphodiesterase 6H): Achromatopsia (ORPHA:49382, frequent)
- CACNA1F (calcium voltage-gated channel subunit alpha1 F): X-linked cone-rod dystrophy 3 (OMIM:300476, occasional)
- RHO (rhodopsin): Retinitis punctata albescens (ORPHA:52427, very frequent)
- RS1 (retinoschisin 1): X-linked retinoschisis (ORPHA:792, occasional)
- RDH5 (retinol dehydrogenase 5): Retinitis punctata albescens (ORPHA:52427, very frequent)
- OFD1 (OFD1 centriole and centriolar satellite protein): retinitis pigmentosa 23 (OMIM:300424, 1/1)
- RPE65 (retinoid isomerohydrolase RPE65): Leber congenital amaurosis 2 (OMIM:204100, 6/13)
- GNAT2 (G protein subunit alpha transducin 2): Achromatopsia (ORPHA:49382, frequent)
- CNGB3 (cyclic nucleotide gated channel subunit beta 3): Achromatopsia (ORPHA:49382, frequent)
- HPS6 (HPS6 biogenesis of lysosomal organelles complex 2 subunit 3): Hermansky-Pudlak syndrome 6 (OMIM:614075, 1/4)
- RLBP1 (retinaldehyde binding protein 1): Retinitis punctata albescens (ORPHA:52427, very frequent)
- RPGRIP1 (RPGR interacting protein 1): Leber congenital amaurosis 6 (OMIM:613826, 4/8)
- PDE6C (phosphodiesterase 6C): Achromatopsia (ORPHA:49382, frequent); cone dystrophy 4 (OMIM:613093, 5/7)
- FSD1L (fibronectin type III and SPRY domain containing 1 like): Retinitis pigmentosa 109 (OMIM:621656, 2/6)
- CNGA3 (cyclic nucleotide gated channel subunit alpha 3): Achromatopsia (ORPHA:49382, frequent); achromatopsia 2 (OMIM:216900, 1/16)
- ATF6 (activating transcription factor 6): Achromatopsia (ORPHA:49382, frequent); achromatopsia 7 (OMIM:616517)
- TLCD3B (TLC domain containing 3B): cone-rod dystrophy 22 (OMIM:619531, 1/4)
- AHR (aryl hydrocarbon receptor): foveal hypoplasia 3 (OMIM:620958, 4/4)

Identifier: HP:0030825
Synonyms: Foveal reflex absent; Loss of foveal reflex
Parent terms: is a Abnormal foveal morphology
